Non-Hodgkin Lymphoma
Homo sapiens, Enrichr library GeDiPNet 2023

Set type: genes associated with a disease
Resource: http://gedipnet.bicnirrh.res.in/

Genes (38):
- ASXL1 (ASXL transcriptional regulator 1)
- ATM (ATM serine/threonine kinase)
- BCL10 (BCL10 immune signaling adaptor)
- BCL2 (BCL2 apoptosis regulator)
- BCL6 (BCL6 transcription repressor)
- BHMT (betaine--homocysteine S-methyltransferase)
- BRAF (B-Raf proto-oncogene, serine/threonine kinase)
- CASP10 (caspase 10)
- CBS (cystathionine beta-synthase)
- CD79A (CD79a molecule)
- CD79B (CD79b molecule)
- CHEK2 (checkpoint kinase 2)
- CREBBP (CREB binding lysine acetyltransferase)
- CSF2 (colony stimulating factor 2)
- CSF3 (colony stimulating factor 3)
- CYP2E1 (cytochrome P450 family 2 subfamily E member 1)
- EPHX1 (epoxide hydrolase 1)
- FAS (Fas cell surface death receptor)
- FPGS (folylpolyglutamate synthase)
- HLA-DRB1 (major histocompatibility complex, class II, DR beta 1)
- IFNA2 (interferon alpha 2)
- IKBKB (inhibitor of nuclear factor kappa B kinase subunit beta)
- KIT (KIT proto-oncogene, receptor tyrosine kinase)
- MTHFR (methylenetetrahydrofolate reductase)
- NBN (nibrin)
- NPM1 (nucleophosmin 1)
- NTHL1 (nth like DNA glycosylase 1)
- PAX5 (paired box 5)
- PRF1 (perforin 1)
- RAD54B (RAD54 homolog B)
- RAD54L (RAD54 like)
- SHMT1 (serine hydroxymethyltransferase 1)
- SPEN (spen family transcriptional repressor)
- SRSF2 (serine and arginine rich splicing factor 2)
- TBL1XR1 (TBL1X/Y related 1)
- TET2 (tet methylcytosine dioxygenase 2)
- TFRC (transferrin receptor)
- TYMS (thymidylate synthetase)
